Ubiquinone Biosynthesis
Homo sapiens, SMPDB, Enrichment Map gene sets

Identifier: SMP0000065

Genes (5):
COQ2, COQ6, COQ7, COQ3, COQ5
